# Thoracic Neoplasms

Organism: Homo sapiens
Source: Rat Genome Database disease ontology annotations
Further genes annotated only to more specific terms: 8863
Evidence codes: EXP inferred from experiment

New abnormal growth of tissue in the THORAX.

Genes annotated directly (2):
- SMARCA4 (SWI/SNF related BAF chromatin remodeling complex subunit ATPase 4): EXP from CTD PMID:26343384
- SOX2 (SRY-box transcription factor 2): EXP from CTD PMID:26343384

Identifier: DOID:9007920
Synonyms: thoracic neoplasm; thoracic tumor; thorax neoplasm; tumor of thorax
Parent terms: is a thoracic disease; is a Neoplasms by Site
Child terms with annotated genes: thoracic benign neoplasm (2); thoracic cancer (4248); Respiratory Tract Neoplasms (7093); Thymus Neoplasms (4248); Mediastinal Neoplasms (2)
